Gene list: fih
Species: Homo sapiens
Database: Harmonizome dataset GeneRIF Biological Term Annotations
Set type: biological term
Association: gene-biological term associations from literature-supported statements describing functions of genes
Measurement: association by literature curation

Genes (15):
- BRCA1 (BRCA1 DNA repair associated)
- CDKN1A (cyclin dependent kinase inhibitor 1A)
- EGLN1 (egl-9 family hypoxia inducible factor 1)
- EGLN2 (egl-9 family hypoxia inducible factor 2)
- EGLN3 (egl-9 family hypoxia inducible factor 3)
- HIF1A (hypoxia inducible factor 1 subunit alpha)
- HIF1AN (hypoxia inducible factor 1 subunit alpha inhibitor)
- KDM8 (lysine demethylase 8 (putative))
- MIR31 (microRNA 31)
- NFKBIA (NFKB inhibitor alpha)
- NOTCH1 (notch receptor 1)
- NOTCH2 (notch receptor 2)
- NOTCH3 (notch receptor 3)
- PPP1R12A (protein phosphatase 1 regulatory subunit 12A)
- TP53 (tumor protein p53)
